# GO0019228 regulation of action potential in neuron

Organism: Homo sapiens
Source: miEAA, miRWalk GO mature

microRNAs (8):
- hsa-mir-186
- hsa-miR-26b-5p
- hsa-miR-335-5p
- hsa-miR-215-5p
- hsa-miR-504-5p
- hsa-miR-150-5p
- hsa-miR-186-5p
- hsa-miR-192-5p
